microRNA set: MAGEA2
Species: Homo sapiens
Database: miEAA, miRTarBase mature

microRNAs (2):
- hsa-miR-34a-5p
- hsa-miR-98-5p
